# hsa-miR-892b

Organism: Homo sapiens
Source: Harmonizome dataset TargetScan Predicted Nonconserved microRNA Targets
Set type: microRNA
Association: target gene-microRNA associations predicted using nonconserved miRNA seed sequences
Measurement: association by computational motif search

Genes (320):
THUMPD2, KANK2, TYW3, MYO10, SYNJ2BP, PCYOX1L, SS18, IFNW1, ZSCAN23, C9orf72, ZNF181, MRPL48, DMAC2, USP39, POLR3F, TRIM60, ACHE, ZNF302, POLR1F, ZNF662, ATM, FCRLB, OLAH, CCDC149, EPB41L4B,
PRDM4, NLRC4, DCTD, UTP18, SLC10A7, AK3, FKBP9, MAP4K5, STOML3, NXNL2, KCTD2, GPRC5B, ADNP2, NTAQ1, ALDH9A1, RNF146, UQCR10, NUDT15, TMEM74, FBXO33, LHFPL1, SPRR2A, RGS2, RIBC1, CLIP1,
ZNF575, SLC6A20, PCDHGB6, PCDHGB7, PCDHGB1, PCDHGB2, PCDHGB3, EEFSEC, PCDHGC3, KRTAP24-1, PCDHGB5, PCDHGB4, ATG5, PCDHGA11, PCDHGA12, TTC22, MPP1, CEP70, ICOS, PLA2G4C, HDHD2, PCDHGC5, PCDHGC4, NAAA, PCDHGA8,
PCDHGA7, ODF2, PCDHGA6, PCDHGA2, PCDHGA9, TENT4B, PCDHGA1, FYB1, PCDHGA5, PCDHGA3, PCDHGA10, STAM, PCDHGA4, L3MBTL3, GPC4, LST1, TNFAIP3, IFIT2, TCP11, TFRC, SEC61A1, TMEM242, CSTPP1, SYPL2, CREG1,
IP6K2, NMNAT1, OXGR1, IL1A, GBP6, TJP1, SMC4, LNX2, PTPN1, IQCJ, NUP50, SH3GL2, SYT9, DZIP1, RNF138, SASS6, ZNF644, MTCL1, ADAMTS19, CYP51A1, RUFY3, MSX2, KLHL9, C5orf63, RSAD1,
PRKACB, ATG10, KIAA1586, POLR3G, RPLP0, SLC4A9, CSAG3, GIMAP2, SPIRE1, GABRA4, RWDD3, CTNNB1, ZFY, BRD10, CCNB1, JADE1, KCNG3, GLRA3, CSAG1, DHCR24, C9orf40, ZNF772, STK17B, VPS50, STON1,
MACC1, HCAR2, KCNJ10, ZNF813, NFATC4, OGFRL1, OMG, DPM3, TTBK2, AFG2A, PDX1, HCAR3, PPDPF, STIM2, TWSG1, NR2C1, SLF2, PABIR3, TRAPPC13, SAMD7, ZKSCAN7, MYB, MMRN1, HSPA13, PPFIA2,
ALDH6A1, TTF2, SUCNR1, TMEM132D, DHX36, UBE2N, SEPTIN6, ZNF324, WDR89, MKRN1, RAB21, LNX1, ACADVL, ITK, EHF, CRTAP, ATF3, B3GALT5, GLYR1, CDK14, MASP2, ZNF35, GHITM, RAB3GAP2, BNIP3L,
SLC6A14, WNT6, GRM5, RLIG1, IFITM10, LANCL2, ALPK2, MBNL2, RPL28, AEBP2, ISL2, SERTAD1, CAMKK1, SLC6A15, ATP5F1C, CC2D1A, FNDC10, GRIP2, NFKBIE, DNAJC25, MTCL2, MTNAP1, ENTR1, BLTP3B, TAF6,
DCAF12L2, JPT2, TAPBPL, SLC22A3, CMAS, ADORA3, BICRAL, TIMM8A, CNKSR3, PDCD11, SV2B, LPAR1, PLEKHG7, LTAP1, DSC2, FAM20A, SHMT2, UNC79, PHOSPHO1, ZNF664, TMEM42, FOXRED2, GSAP, KRT86, CREG2,
COL17A1, CLTC, EPM2AIP1, OPRM1, MTMR2, CCL16, GDA, SYT14, FAM220A, H2BC18, AVEN, MUM1, RO60, ATP1B3, STRADB, PRR5L, COX11, ERC2, SCAI, NUDT13, TMEM100, DNAH17, EFHD1, TBX15, DDIT4L,
LRRC40, SLC10A1, GGA3, ANK3, PFDN1, PATE1, OLFML1, PHC1, LGALS8, CDK13, KCNAB1, STS, TAF5L, YAP1, IL5RA, RIOK2, DLEU7, MICU3, SAR1A, ZHX1, ZNF611, CDK6, HSD17B1, FAM199X, ANXA11,
RAD50, RUMY1, KMT5B, PLAA, VEPH1, MAMLD1, BDH1, GPATCH2L, ZNF189, ARSB, RBM3, PER3, ZCWPW2, GPR88, HEPH, PCGF6, USP10, CREB5, TCF21, GMEB2

Link: http://www.targetscan.org/cgi-bin/targetscan/vert_70/targetscan.cgi?mirg=hsa-miR-892b
